Gene list: cation channel activity (GO:0005261)
Species: Danio rerio
Database: FishEnrichr library GO Molecular Function 2018
Set type: genes annotated to a Gene Ontology molecular function

Genes (57):
p2rx5, p2rx1, asic4a, kcnk5a, pkd2l1, tmco1, trpv6, pkd1l2a, p2rx3a, mcu, p2rx3b, slc24a4b, asic1c, LOC571043, cacna1g, slc24a4a, si:ch73-335m24, slc24a2b, slc24a1, scn12aa, p2rx7, cacna1ha, p2rx8, kcnj11l, kcnh3,
abcc8, scn4ab, nnr, pkd1b, p2rx4a, scn4aa, si:dkey-11f4, cacna1ia, kcnk1b, p2rx4b, scn8ab, trpm4a, cacna1hb, trpv1, trpv4, kcnk1a, slc24a3, scn1laa, abcc8b, piezo1, scn8aa, si:ch73-193i2, asic4b, asic1a, abcc9,
otop1, p2rx2, slc24a5, chrna1, pkd2, scn1lab, kcnh6a
